# cranial nerve palsy

Organism: Rattus norvegicus
Source: Rat Genome Database disease ontology annotations
Evidence codes: ISO sequence orthology

A cranial nerve disease that is characterized by complete or partial weakness or paralysis of the areas served by the affected nerve.

Genes annotated directly (1):
- Srebf2 (sterol regulatory element binding transcription factor 2): ISO from ClinVar

Further genes annotated to more specific terms (3):
Kdm6a, Kmt2a, Rlim

Identifier: DOID:3817
Synonyms: cranial nerve palsies; cranial nerve paralysis
Parent terms: is a cranial nerve disease
Child terms with annotated genes: abducens nerve palsy (1); fourth cranial nerve palsy (2)
